Organism: Schizosaccharomyces pombe
Source: PomBase single-locus phenotype annotations

Genes whose perturbation gives this phenotype (10):
- rpl1902 (60S ribosomal protein L19): rpl1902delta (deletion, competitive growth assay) PMID:30647105
- arg6 (acetylglutamate synthase Arg6): arg6delta (deletion, competitive growth assay) PMID:30647105
- ade2 (adenylosuccinate synthetase Ade2): ade2delta (deletion, competitive growth assay) PMID:30647105
- cwh43 (glycosylceramide biosynthesis protein): cwh43delta (deletion, competitive growth assay) PMID:30647105
- snr1 (mitochondrial 37S ribosomal protein mS47): snr1delta (deletion, competitive growth assay) PMID:30647105
- SPOM_SPAC607.06C (metallopeptidase): SPAC607.06cdelta (deletion, competitive growth assay) PMID:30647105
- dcr2 (phosphoprotein phosphatase): dcr2delta (deletion, competitive growth assay) PMID:30647105
- trm6 (translation initiation factor eIF-3 gamma subunit Gcd10): trm6delta (deletion, competitive growth assay) PMID:30647105
- adg2 (protein adg2): adg2delta (deletion, competitive growth assay) PMID:30647105
- SPOM_SPBP35G2.04C (uncharacterized protein): SPBP35G2.04cdelta (deletion, competitive growth assay) PMID:30647105

Phenotype: resistance to butylated hydroxytoluene
An increased chemical resistance phenotype observed in the vegetative growth phase of the life cycle in which cells grow in the presence of a higher concentration of butylated hydroxytoluene (dibutylhydroxytoluene; BHT) than normal.
Identifier: FYPO:0006933
Synonyms: resistance to 2,6-di-tert-butyl-4-methylphenol; resistance to BHT; resistance to butylated hydroxytoluene during vegetative growth; resistance to dibutylhydroxytoluene; resistant to BHT; resistant to butylated hydroxytoluene
Parent terms: is a increased resistance to chemical during vegetative growth
